presumptive neural crest derivative of pelvic urethra of male
Mus musculus, Alliance of Genome Resources curated wild-type expression

The presumptive neural crest derivative of pelvic urethra of male (TS:23-TS:27). Lineage tracing with a neural crest Cre driver has not been carried out but likely to be neural crest derived given location and presence in both male and female.

Identifier: EMAPA:32286
Parent terms: part of pelvic urethra of male
Aspect: anatomical structure

Genes expressed here (15):
- Aicda (activation-induced cytidine deaminase): (TS28, RNA in situ) PMID:23920106
- Baz2a (bromodomain adjacent to zinc finger domain, 2A): (TS25, RNA in situ); (TS25, RNA in situ) PMID:21905163
- Bmi1 (Bmi1 proto-oncogene, polycomb ring finger): (TS25, RNA in situ) PMID:21905163; (TS25, RNA in situ)
- Cd24a (CD24a antigen): (TS25, RNA in situ) PMID:21905163; (TS25, RNA in situ)
- Dnmt1 (DNA methyltransferase 1): (TS25, RNA in situ) PMID:21905163; (TS25, RNA in situ)
- Dnmt3a (DNA methyltransferase 3A): (TS25, RNA in situ); (TS25, RNA in situ) PMID:21905163
- Frzb (frizzled-related protein): (TS25, RNA in situ); (TS25, RNA in situ) PMID:21905163
- Gata2 (GATA binding protein 2): (TS25, RNA in situ) PMID:21905163; (TS25, RNA in situ)
- Kdm1a (lysine (K)-specific demethylase 1A): (TS27, RNA in situ); (TS26, RNA in situ); 2 more
- Mbd4 (methyl-CpG binding domain protein 4): (TS28, RNA in situ) PMID:23920106
- Rnf187 (ring finger protein 187): (TS25, RNA in situ) PMID:21905163; (TS25, RNA in situ)
- Sema3c (sema domain, immunoglobulin domain (Ig), short basic domain, secreted, (semaphorin) 3C): (TS25, RNA in situ) PMID:21905163
- Sox10 (SRY (sex determining region Y)-box 10): (TS25, RNA in situ) PMID:21905163; (TS25, RNA in situ)
- Tmprss2 (transmembrane protease, serine 2): (TS25, RNA in situ)
- Zeb2 (zinc finger E-box binding homeobox 2): (TS25, RNA in situ) PMID:21905163
